ZNF30 (zinc finger protein 30)
Homo sapiens, ChEA3 tissue library, retina

Content: genes co-expressed with the factor in samples of this tissue

Co-expressed genes (299):
NLK, RHOT1, PDC, PCMTD2, CDHR1, CCDC181, CELF6, VEZF1, HMGN1, TERF2IP, GNGT2, MREG, TMX4, CADM1, MAOA, WASF3, TPD52, B3GAT2, NDRG3, ZNF253, ZNF491, SVOP, TAFA4, ZNF326, MPP4,
ZNF181, ARL6, EPB41L2, ZNF569, CLCN3, CRX, PRPSAP2, ANKRD33B, CNGA3, VPS36, ZNF540, PRKACB, SMIM13, H3-3B, LSM14A, GPBP1, EPB41L5, RD3, LMAN1L, GRAMD1B, ODAD4, SYNDIG1, PSIP1, ZNF24, RP11-724O16.1,
NRIP1, FAM219B, CH17-472G23.4, RASGRF2, RALGPS2, IMPG2, IFT88, CPE, ZNF302, LHX4, LRRC37BP1, RP11-379K17.5, ZNF420, AC072052.7, ARHGAP42, PIK3R1, RABEP1, ZNF404, SYT1, LRIT3, FAM161A, RP1, TCP10L3, CBLN1, BTBD8,
BBS4, KDM5B, PROM1, PCDHAC2, ZNF271P, PCARE, SEC62, SCG3, CTC-523E23.9, PTPN13, PRKAR2B, TAPT1, GSE1, LRRC37B, ZDBF2, RCVRN, FSTL5, SLC12A6, EGFLAM, PPP1R3E, RPGR, CHN2, COX20, RFPL3S, GRM6,
NEUROD1, RAB39B, CPLX4, KAT2B, ZNF461, RP11-540B6.3, MTNAP1, ZNF780B, PDE6H, SESN1, TLK2, ARL5C, GNB3, TARS3, CAMKK1, ADCY1, MTFR1, SYNJ1, PURB, ZNF34, CABP5, RABL3, DCUN1D3, ATP6V1B2, AFTPH,
TTC3P1, ZNF671, ANP32A, AC079922.2, GPM6B, TDRD7, COX11, CERKL, DYRK1A, SERINC1, CADM2, DCAF8, UBA3, ZNF763, AC000041.8, BMI1, RCBTB1, EML1, SUZ12, DLG4, COA5, UNC119, PPP1R21, PNMA8A, PKIB,
CECR2, GDAP1, SLC40A1, ZNF875, FAN1, ZNF136, RP11-372E1.7, EPS8, ZFP1, OFD1, ZNF211, TMED8, ZNF432, TKTL1, IRX6, KLHDC2, CILK1, RORA, MYO3B, RP4-669P10.19, VN1R1, CLSTN3, NR2E3, FAM8A1, MRLN,
WAC, EPB41, MTMR3, ITSN1, PCBP4, HSDL1, STX3, YTHDC1, SYP, WI2-1896O14.1, ZNF615, MAP7, CLCN4, RUFY3, RAB28, AFF2, TRAPPC13P1, ORMDL1, KCTD6, ZNF776, SNHG33, ISOC1, RBBP6, AL008723.1, TRIM9,
SAMD7, CTR9, PPM1E, ACSL6, TCP10L, SKA2, ZNF781, MATCAP2, RNF11, RICTOR, CTC-523E23.10, ZNF134, ZNF227, RBM18, NR1D2, PLCXD2, CTB-127M13.1, MARCHF1, MYT1, COIL, CNOT7, CTBP2, POLR3F, BBS2, UBL3,
AC005777.3, GET1, RP11-379K17.2, AF196972.4, UQCC2, TSPAN3, UBXN4, SLC8A2, HS3ST3B1, MMD2, ZNF772, ZNF577, VN1R107P, CLMN, RPGRIP1, FSD1L, TRAK1, NDFIP1, CEP95, ZNF180, SAXO6, ZNF606, ZNF792, ASH2LP1, EPCIP,
ZNF502, RP5-1028K7.3, BTRC, RNF170, JMY, PPP2R5E, CCNG2, UBAP1L, ZNF337, CYB5D1, VDAC3P1, GKAP1, ZNF844, TFCP2, IKZF5, TBX10, NXPH1, SEPTIN4, TRBV26, SLTM, NCOA2, ARID3B, GPRASP3, BSPH1, USP16,
NDUFA5, CPT1B, KCNH6, CACNA2D4, MAP2, GPRASP1, SCGN, ZNF510, ASNSD1, SPOP, TTC3, SPEM2, ZNF385B, ZFP30, PDE4DIP, ZNF488, DOP1A, GREM2, PPM1A, CC2D2A, MMD, GABRR2, AKTIP, NBR1
